CAVIN2-AS1 (CAVIN2 and TMEFF2 antisense RNA 1)
Homo sapiens, LncTarD

Positively regulated targets (1):
- CAVIN2 (caveolae associated protein 2): Papillary thyroid carcinoma, AKT signaling pathway(+); PMID 31334828
